Organism: Mus musculus
Source: miEAA, miRWalk GO mature

microRNAs (11):
mmu-miR-106b-5p, mmu-miR-124-3p, mmu-miR-145a-5p, mmu-miR-17-5p, mmu-miR-199a-3p, mmu-miR-20a-5p, mmu-miR-219a-5p, mmu-miR-223-3p, mmu-miR-26a-5p, mmu-miR-541-5p, mmu-miR-9-5p

microRNA set: GO0061036 positive regulation of cartilage development
